Set: actin cytoskeleton dynamics variant WBPhenotype:0001346
Species: Caenorhabditis elegans
Database: WormEnrichr library RNAi Phenotypes WormBase 2018
Set type: genes associated with a phenotype

Genes (10):
arx-2, cdc-42, ced-3, chc-1, dyn-1, ect-2, egg-3, epn-1, gex-3, rho-1
